Signature: Viral_Ruutu02_64genes
Species: Homo sapiens
Database: GeneSigDB
Description: Table IV ? Downregulated Genes During Progression From Passage 20 to 172 of  UT-DEC-1 ((an HPV-33-positive cell line) and Fold of Downregulation 1Genes showing a fluctuating expression pattern when passages 18 and 94 are also taken into account.
Tissue: Viral
Study organism: Human
Platform: Clontech_Atlas_13K
Source paper: PMID 12115547, Table41

Genes (59):
- ATP5PF (ATP synthase peripheral stalk subunit F6)
- BHMT (betaine--homocysteine S-methyltransferase)
- CCNA2 (cyclin A2)
- CCNG1 (cyclin G1)
- CD74 (CD74 molecule)
- CD99 (CD99 molecule (Xg blood group))
- CDC123 (cell division cycle 123)
- CDC7 (cell division cycle 7)
- CDH8 (cadherin 8)
- CDK8 (cyclin dependent kinase 8)
- CHGB (chromogranin B)
- CHI3L2 (chitinase 3 like 2)
- CLGN (calmegin)
- CLK1 (CDC like kinase 1)
- DCK (deoxycytidine kinase)
- DLG3 (discs large MAGUK scaffold protein 3)
- DST (dystonin)
- EFNB2 (ephrin B2)
- FCGRT (Fc gamma receptor and transporter)
- GPR4 (G protein-coupled receptor 4)
- GRSF1 (G-rich RNA sequence binding factor 1)
- HABP2 (hyaluronan binding protein 2)
- HRH1 (histamine receptor H1)
- HSPG2 (heparan sulfate proteoglycan 2)
- IFNGR1 (interferon gamma receptor 1)
- IMPDH1 (inosine monophosphate dehydrogenase 1)
- IRF6 (interferon regulatory factor 6)
- ITGA5 (integrin subunit alpha 5)
- KLF6 (KLF transcription factor 6)
- KRT2 (keratin 2)
- LAMB2 (laminin subunit beta 2)
- MALL (mal, T cell differentiation protein like)
- MAP3K3 (mitogen-activated protein kinase kinase kinase 3)
- MAP4K2 (mitogen-activated protein kinase kinase kinase kinase 2)
- MAPK3 (mitogen-activated protein kinase 3)
- MAPK6 (mitogen-activated protein kinase 6)
- MAPK7 (mitogen-activated protein kinase 7)
- MDM4 (MDM4 regulator of p53)
- MMP2 (matrix metallopeptidase 2)
- NEK3 (NIMA related kinase 3)
- OSMR (oncostatin M receptor)
- PCSK7 (proprotein convertase subtilisin/kexin type 7)
- PPP6C (protein phosphatase 6 catalytic subunit)
- PTGES (prostaglandin E synthase)
- SEMA3F (semaphorin 3F)
- SFRP5 (secreted frizzled related protein 5)
- SLK (STE20 like kinase)
- SMO (smoothened, frizzled class receptor)
- SPIB (Spi-B transcription factor)
- SRPK2 (SRSF protein kinase 2)
- TIMP3 (TIMP metallopeptidase inhibitor 3)
- TP73 (tumor protein p73)
- TRIP6 (thyroid hormone receptor interactor 6)
- VEGFC (vascular endothelial growth factor C)
- VIM (vimentin)
- WNT10B (Wnt family member 10B)
- XPO1 (exportin 1)
- YES1 (YES proto-oncogene 1, Src family tyrosine kinase)
- ZYX (zyxin)
